Organism: Macaca mulatta
Source: Gene Ontology annotations
Aspect: biological process
Evidence codes: IEA electronic annotation

Genes annotated directly (1):
- SPI1 (Spi-1 proto-oncogene): involved in, IEA

GO term: endothelial to hematopoietic transition
The generation of hematopoietic stem cells from hemogenic endothelial cells by a process that includes tight-junction dissolution and loss of cell polarity followed by delamination from the endothelium.
Identifier: GO:0098508
Parent terms: is a cell morphogenesis; is a delamination
